# intrahepatic cholestasis

Organism: Saccharomyces cerevisiae S288C
Source: Alliance of Genome Resources disease annotations
Evidence codes: IEA electronic annotation; ISS sequence or structural similarity

A cholestasis characterized by impairment of the bile flow caused by obstruction located in liver.

Associated genes (4):
- AGC1 (citrin): implicated, ISS based on SLC25A13 (Hsa) PMID:23053473; ISS based on SLC25A13 (Hsa) PMID:24586645
- DNF1 (aminophospholipid-translocating P4-type ATPase DNF1): implicated via orthology, IEA based on ATP8B1 (Hsa); IEA based on Atp8b1 (Mmu)
- STE6 (ATP-binding cassette a-factor transporter STE6): implicated via orthology, IEA based on ABCB11 (Hsa); IEA based on ABCB4 (Hsa), Abcb4 (Mmu)
- DNF2 (aminophospholipid-translocating P4-type ATPase DNF2): implicated via orthology, IEA based on Atp8b1 (Mmu)

Further genes annotated to more specific terms (21):
YPK3, PEP4, BPT1, ERG24, UTP4, HOS2, RHO1, HMX1, CMK1, PDC2, VPS33, MYO4, AQY1, CMK2, NSP1, PHO8, BCK1, MYO2, FOL2, YCF1, SOD2

Identifier: DOID:1852
Synonyms: intrahepatic bile duct obstruction; Intrahepatic Biliary Stases; Intrahepatic Biliary Stasis; intrahepatic cholestases; neonatal intrahepatic cholestasis
Parent terms: is a cholestasis; is a liver disease
Child terms with annotated genes: progressive familial intrahepatic cholestasis (8); intrahepatic cholestasis of pregnancy (3); benign recurrent intrahepatic cholestasis (2); primary biliary cholangitis (16)
